# microtubule plus-end

Organism: Arabidopsis thaliana
Source: Gene Ontology annotations
Aspect: cellular component
Evidence codes: IBA biological aspect of ancestor

The growing (plus) end of a microtubule. In vitro, microtubules polymerize more quickly at the plus end than at the minus end. In vivo, microtubule growth occurs only at the plus end, and the plus end switches between periods of growth and shortening, a behavior known as dynamic instability.

Genes annotated directly (1):
- MOR1 (ARM repeat superfamily protein): colocalizes with, IBA

Genes annotated directly: is active in, IBA (4):
- EB1B (end binding protein 1B)
- EB1C (end binding protein 1C)
- EMB2804 (tubulin folding cofactor B)
- EB1a (microtubule end binding protein EB1A)

Further genes annotated to more specific terms (2):
AT1G21810 AT3G05270

Identifier: GO:0035371
Synonyms: growing microtubule plus end; microtubule plus end
Parent terms: is a microtubule end
Child terms with annotated genes: cytoplasmic microtubule plus-end (2)
